Rhobtb3
Mus musculus, miEAA, NPInter mature

microRNAs (6):
- mmu-miR-181a-5p
- mmu-miR-1955-5p
- mmu-miR-181c-5p
- mmu-miR-181b-5p
- mmu-miR-181d-5p
- mmu-miR-543-3p
